# striae distensae

Organism: Homo sapiens
Source: Harmonizome dataset HPO Gene-Disease Associations
Set type: phenotype
Association: gene-phenotype associations by mapping disease genes to disease phenotypes
Measurement: association by data aggregation

Thinned, erythematous, depressed bands of atrophic skin. Initially, striae appear as flattened and thinned, pinkish linear regions of the skin. Striae tend to enlarge in length and become reddish or purplish. Later, striae tend to appear as white, depressed bands that are parallel to the lines of skin tension. Striae distensae occur most often in areas that have been subject to distension such as the lower back, buttocks, thighs, breast, abdomen, and shoulders. (Human Phenotype Ontology, HP_0001065)

Genes (15):
- TGFBR1 (transforming growth factor beta receptor 1)
- SMAD3 (SMAD family member 3)
- TNXB (tenascin XB)
- HDAC8 (histone deacetylase 8)
- TGFBR2 (transforming growth factor beta receptor 2)
- CUL4B (cullin 4B)
- FBN1 (fibrillin 1)
- SH3BP2 (SH3 domain binding protein 2)
- PRKAR1A (protein kinase cAMP-dependent type I regulatory subunit alpha)
- COL3A1 (collagen type III alpha 1 chain)
- GNAS (GNAS complex locus)
- PDE11A (phosphodiesterase 11A)
- PDE8B (phosphodiesterase 8B)
- ABCC6 (ATP binding cassette subfamily C member 6)
- AIP (AHR interacting HSP90 co-chaperone)

Link: http://compbio.charite.de/hpoweb/showterm?id=HP:0001065
